Exosc1
Mus musculus, miEAA, miRTarBase mature

microRNAs (7):
- mmu-miR-343
- mmu-miR-340-5p
- mmu-miR-290a-5p
- mmu-miR-292a-5p
- mmu-miR-380-3p
- mmu-miR-339-5p
- mmu-miR-3074-1-3p
